Disease: autosomal recessive nonsyndromic deafness 99
Species: Xenopus tropicalis
Database: Alliance of Genome Resources disease annotations
Description: An autosomal recessive nonsyndromic deafness characterized by prelingual, severe to profound sensorineural hearing loss without vestibular dysfunction that has material basis in homozygous or compound heterozygous mutation in the TMEM132E gene on chromosome 17q12.
Identifier: DOID:0111634
Synonyms: autosomal recessive deafness 99; DFNB99; HEARING LOSS, AUTOSOMAL RECESSIVE 99
Parent terms: is a autosomal recessive nonsyndromic deafness
Evidence codes: IEA electronic annotation

Associated genes (1):
- tmem132e (transmembrane protein 132E): implicated via orthology, IEA based on TMEM132E (Hsa)
